abnormal electrophysiology of sinoatrial node origin
Homo sapiens, Harmonizome dataset GWASdb SNP-Phenotype Associations

An abnormality of the sinoatrial (SA) node in the right atrium. THe SA node acts as the pacemaker of the heart. (Human Phenotype Ontology, HP_0011702)

Link: http://jjwanglab.org/gwasdb/gwasdb2/gwasdb2/go_trait/HP:0011702
Set type: phenotype
Association: gene-phenotype associations by manual GWAS curation
Measurement: genetic association by data aggregation from genome-wide association and other genetic association studies

Genes (148):
MYH6, KIAA1755, CD46, CCDC141, SYT10, FADS1, CHRM2, NKX2-5, CEP85L, FNDC3B, RFX4, CPNE8, TFPI, RBFOX1, FAM149B1, PDE11A, CPNE5, TMEM135, PADI3, SLC35F1, ACTN4, CNTN5, GIGYF1, KCNMA1, LNPK,
CLCNKA, OSBP2, DCP1A, SERPINI1, SMAD3, TMEM132D, DAB2IP, FABP7, CA10, EFNA5, ARRB1, PRKG1, MAPK1, ZNF385D, ST8SIA2, DOCK4, ITPR2, MAGI1, CHD6, CMYA5, KIAA1549L, PIEZO2, CTNNA2, ELAVL2, TP73,
WDR86, LGALS4, CNPY3, HOMEZ, LDAH, RASGRF1, ARHGEF3, NCEH1, TK1, PTK2, MYH11, MAP2, ANKRD33B, CDH4, MBD5, ZFPM2, CACNA1C, PARP12, VWA3B, GALNT17, EBF1, SLC38A8, CSMD1, RALYL, TENM4,
P2RX7, HS3ST4, MCPH1, LAMA1, KLHL21, MTPN, GABRR1, SEC31B, KLHL1, TCF21, ALK, TGFB2, LINGO2, TMEM87B, ITGA1, NCOA1, MAP3K5, CACNB2, PPP2R2B, ITGA9, SERPINB11, HSD17B12, CYFIP2, RAB40C, EML6,
ACTA2, SGCZ, ALG9, TCF7L1, NKAIN2, PIGQ, SSUH2, LAMB1, PPM1H, FAS, TMEM232, RNLS, ANTXR1, ZNF516, TNFRSF10D, CLMN, AGPAT5, CPQ, NCALD, TRIM67, OPCML, DLG2, GRM5, VAV3, ACYP2,
TRPM5, FAXC, PIP5K1B, SULT2A1, IDE, ATP1A2, SDHA, SPEG, ADORA3, SPEN-AS1, CRYAB, CENPO, TAFA2, SCN10A, NACA, PRPF3, NCKIPSD, IP6K2, MMS19, MSI1, PPP4C, NAE1, SLC25A20
